Organism: Homo sapiens
Source: Enrichr library ARCHS4 TFs Coexp
Set type: genes whose expression correlates most with the named gene across public RNA-seq samples
Resource: http://amp.pharm.mssm.edu/archs4

Genes (299):
PPP1R12C, NCOR2, MCM3AP, RAVER1, PKD1P1, TBC1D9B, SIN3B, KMT2B, ZNF512B, GNB2, TTLL12, CCAR2, ILF3, PRR12, POLE, ZC3H7B, CIC, UBE2M, NUP188, HDAC10, NDOR1, E4F1, ZNF777, GIGYF1, ZNF787,
KLC2, PCNX3, MDC1, CTB-50L17.10, SLC4A2, BTBD2, KLHL17, TRRAP, SRCAP, RHPN1, TAF15, SLC38A10, INCENP, TCOF1, HGS, KMT2D, SDF4, POLD1, SLC25A10, MAN2C1, CARM1, CHTF18, MAML1, RAB35, SGSM2,
FASTK, DCAF15, ALYREF, FUS, CLUH, DIDO1, TCF3, ZNF865, IRAK1, CIZ1, PLCG1, ZNF768, SRF, ATF4, DDX11, HSF1, DHX37, VARS1, SMG5, FANCA, GATAD2A, PKN3, PRPF19, LARP1, FBXL19,
SNRNP70, MTA2, PTPN23, ATP13A1, JAG2, RPTOR, DAZAP1, IRF2BP1, FBXL6, REXO1, UBTF, SUPT6H, CPSF1, SREBF1, ASXL1, SMARCD2, PLXNB2, RNF126, ATAD3A, TNPO2, KIFC1, AXIN1, DUS1L, PFKL, ERF,
USF2, BOP1, CLASRP, BRD2, TMEM259, AKT2, KIFC2, XRCC3, NCLN, RTEL1, TRAF7, TAOK2, ULK1, RECQL4, LMNB2, PTBP1, AP3D1, CLCN7, KHSRP, PIEZO1, REXO4, DNM2, HNRNPL, PLXNA1, MINK1,
SETD1A, SEC16A, NEURL4, DOT1L, ZDHHC8, POLG, TRMT2A, PPAN, SMARCA4, PRR22, FBRSL1, MOGS, NACC1, EML3, DDX54, SCAF1, UPF1, INTS11, RAI1, U2AF2, ZNF598, WDR5, MED25, ARFGAP1, BAG6,
SENP3, LRRC45, ZNF282, GAK, BAZ2A, H2AX, MAPK8IP3, FBRS, THOP1, TOMM40, RNF40, SBF1, NUMA1, LENG8, ATAD3B, PRPF8, KLF16, ACAP3, ACIN1, TRABD, ZNF316, EIF3B, INO80E, AKAP8L, GTPBP6,
POLRMT, ANAPC2, FASN, SART1, PPAN-P2RY11, AKT1, SF3A2, UBA1, XAB2, RP11-958N24.1, LRFN4, MYBL2, NOC2L, MED15, RPS6KA4, RRP1, FZR1, SF1, DHX38, PTGES2, ANKRD52, PRKCSH, SKI, EME2, SRRM2,
RTEL1-TNFRSF6B, MBD3, CEP170B, TMEM94, PPP1R9B, SRM, SH3GLB2, USP19, MARK2, CABIN1, CSNK1D, SMPD4, REPIN1, SH2B1, NOP9, PES1, SCRIB, MEN1, PKN1, TELO2, ATXN2L, TMEM201, HDGF, TMEM250, TRIM28,
RHOT2, NELFB, ZMYND19, ARHGDIA, CDC37, PPP6R1, RABL6, ATN1, GCN1, EDC4, DVL1, TNRC18, AKT1S1, GIT1, AP1B1, SREBF2, CPSF7, LMF2, LZTR1, PRRC2B, TUBGCP6, TAF1C, NUP210, HCFC1, STK11,
STRN4, SUPT5H, PRRC2A, HIRA, RPUSD1, MYBBP1A, USP36, CSNK1G2, SEPTIN9, KDM5C, CAD, NOP14, MTA1, OGFR, SCYL1, DHX34, WIZ, PIDD1, SPINDOC, EEF2, PSMD3, HAGHL, ZMIZ2, INPPL1, UBALD1,
TPRN, SRRT, QSOX2, ATXN7L3, MAZ, KAT2A, EIF4G1, SAMD1, CNOT3, GANAB, HNRNPUL1, CHERP, EMD, LRRC14, IPO4, SYMPK, POM121, INTS1, GTF3C1, TONSL, TYK2, TSC2, ENTR1, PELP1

Gene list: SNAPC4 human tf ARCHS4 coexpression
